Organism: Pseudomonas aeruginosa PAO1
Source: iModulonDB, dataset precise411
Method: independent component analysis of an RNA expression compendium
Expression variance explained: 0.34%

Member genes:
- PA3181: 2-dehydro-3-deoxy-phosphogluconate aldolase [Carbohydrate transport and metabolism]
- pgl (PA3182): 6-phosphogluconolactonase [Carbohydrate transport and metabolism]
- zwf (PA3183): glucose-6-phosphate 1-dehydrogenase [Carbohydrate transport and metabolism]
- PA3191: two-component sensor [Signal transduction mechanisms]
- gltR (PA3192): two-component response regulator GltR [Signal transduction mechanisms]
- glk (PA3193): glucokinase [Carbohydrate transport and metabolism]
- edd (PA3194): phosphogluconate dehydratase [Amino acid transport and metabolism]
- gapA (PA3195): glyceraldehyde 3-phosphate dehydrogenase [Carbohydrate transport and metabolism]

iModulon: HexR-2 iModulon
Regulator: HexR
Function: Glucose metabolism
Category: Carbon Source Utilization
Overlap with the known regulon: precision 100%, recall 89%
